# mesaxon

Organism: Canis lupus familiaris
Source: Gene Ontology annotations
Aspect: cellular component
Evidence codes: IEA electronic annotation

Portion of the ensheathing process (either myelin or non-myelin) where the enveloping lips of the ensheathing cell come together so that their apposed plasma membranes run parallel to each other, separated by a cleft 12 nm wide.

Genes annotated directly (1):
- CLDN19 (claudin 19): located in, IEA

Identifier: GO:0097453
Parent terms: is a ensheathing process
